GO term: attachment of spindle microtubules to kinetochore
Species: Drosophila melanogaster
Database: Gene Ontology annotations
Description: The process in which spindle microtubules become physically associated with the proteins making up the kinetochore complex.
Identifier: GO:0008608
Synonyms: attachment of spindle microtubules to chromosome; kinetochore-microtubule attachment; microtubule anchoring at kinetochore; spindle chromosome attachment; spindle kinetochore attachment
Parent terms: is a cell cycle process; part of metaphase chromosome alignment
Child terms with annotated genes: sister chromatid biorientation (2); attachment of mitotic spindle microtubules to kinetochore (5); attachment of meiotic spindle microtubules to kinetochore (2)
Aspect: biological process
Evidence codes: IMP mutant phenotype; NAS non-traceable author statement

Genes annotated directly (10):
- CycB (Cyclin B): involved in, IMP PMID:12699620
- Kmn2 (kinetochore Mis12-Ndc80 network component 2): involved in, NAS PMID:17333235
- Mis12 (Mis12): involved in, NAS PMID:26911623
- Ndc80 (Ndc80): involved in, NAS PMID:17333235
- Nnf1a (Nnf1a): involved in, IMP PMID:26911623; NAS PMID:26911623
- Nnf1b (Nnf1b): involved in, NAS PMID:26911623
- nsl1 (non-specific lethal 1): involved in, NAS PMID:26911623
- Nuf2 (Nuf2): involved in, NAS PMID:17333235
- Spc105R (Spc105-related): involved in, IMP PMID:26473960
- Spc25 (Spc25): involved in, NAS PMID:17333235

Complexes and other annotated entities (3):
- Kinetochore MIS12 complex, Nnf1a variant: involved in, NAS PMID:26911623
- Kinetochore MIS12 complex, Nnf1b variant: involved in, NAS PMID:26911623
- NDC80 complex: involved in, NAS PMID:17333235

Further genes annotated to more specific terms (7):
- aurB (aurora B)
- chb (chromosome bows)
- gammaTub37C (gamma-Tubulin at 37C)
- Klp67A (Kinesin-like protein at 67A)
- Mad1 (Mitotic arrest-deficient 1)
- polo (polo)
- ssp2 (short spindle 2)
